positive regulation of vascular associated smooth muscle cell differentiation
Canis lupus familiaris, Gene Ontology annotations

Any process that activates or increases the frequency, rate or extent of vascular smooth muscle cell differentiation.

Identifier: GO:1905065
Synonyms: positive regulation of vascular smooth muscle cell differentiation; positive regulation of VSMC differentiation; up regulation of vascular associated smooth muscle cell differentiation; up regulation of vascular smooth muscle cell differentiation; up regulation of VSMC differentiation; up-regulation of vascular associated smooth muscle cell differentiation
Parent terms: is a positive regulation of smooth muscle cell differentiation; is a regulation of vascular associated smooth muscle cell differentiation
Regulates: positively regulates vascular associated smooth muscle cell differentiation
Child terms with annotated genes: positive regulation of aortic smooth muscle cell differentiation (1); positive regulation of cardiac vascular smooth muscle cell differentiation (1)
Aspect: biological process
Evidence codes: IEA electronic annotation

Genes annotated directly (3):
- ENG (endoglin): involved in, IEA
- KIT (KIT proto-oncogene, receptor tyrosine kinase): involved in, IEA
- SOD2 (superoxide dismutase 2): involved in, IEA

Further genes annotated to more specific terms (2):
EFEMP2, GPER1
